# USP28

Organism: Homo sapiens
Source: Harmonizome dataset Pathway Commons Protein-Protein Interactions
Set type: interacting protein
Association: protein-protein associations from low-throughput or high-throughput protein-protein interaction data
Measurement: association by data aggregation

ubiquitin specific peptidase 28. The ubiquitin-dependent protein degradation pathway is essential for proteolysis of intracellular proteins and peptides. Enzymes that remove ubiquitin from ubiquitin-conjugated peptides, like USP28, affect the fate and degradation of intracellular proteins and are essential for maintenance of cell-free ubiquitin pools (Valero et al., 2001).[supplied by OMIM, Mar 2008] (NCBI Entrez Gene Database, 57646)

Genes (102):
ANXA1 AQR ATM ATXN3L BAG2 BAG6 BAP1 BTBD9 CCDC8 CCT2 CCT3 CCT4 CCT5 CCT6A CCT7 CCT8 CDKN2A CIT CLSPN COLGALT1 COPS4 CUL7 CUL9 EEF2 ELAVL1
ESPL1 FBXW7 FBXW8 GRB2 HNRNPUL1 JOSD1 KCTD10 KCTD13 KLHL9 KRT4 LYZ MDC1 MDM2 MYC MYO6 NEDD8 NRF1 NUDT16L1 OLA1 OTUB1 OTUB2 PFAS PIP PJA1 PLA2G2A
PLOD3 PPM1G PYCR3 RABGAP1 RBX1 RCHY1 RFFL RPL5 SENP8 SKP1 SMG5 SMG7 STAM STAMBP SUMO2 TCP1 TDRD12 TP53 TP53BP1 TRAF1 TRIM55 TRIM63 TSPAN10 TSPYL4 TUBB
TUBB2A TUBB3 TWF1 UBA52 UBC UCHL1 UCHL3 UCHL5 USO1 USP14 USP15 USP20 USP21 USP25 USP33 USP4 USP5 USP51 USP7 USP8 WRNIP1 YWHAG YWHAQ YWHAZ ZC3H4
ZCCHC8 ZG16B

Link: http://www.ncbi.nlm.nih.gov/gene/57646
